Organism: Danio rerio
Source: ZFIN single-gene phenotypes, by affected structure or process
Aspect: molecular function

Genes whose perturbation gives this phenotype (2):
- gipc1 (GIPC PDZ domain containing family, member 1): (increased occurrence) WT + MO1-gipc1 ZDB-PUB-100322-11; (disrupted) WT + MO1-gipc1 ZDB-PUB-100322-11
- uchl3 (ubiquitin carboxyl-terminal esterase L3 (ubiquitin thiolesterase)): (increased occurrence) AB + MO1-uchl3 ZDB-PUB-170430-8

Phenotype: MAP kinase activity
Catalysis of the reaction: protein + ATP = protein phosphate + ADP. This reaction is the phosphorylation of proteins. Mitogen-activated protein kinase; a family of protein kinases that perform a crucial step in relaying signals from the plasma membrane to the nucleus. They are activated by a wide range of proliferation- or differentiation-inducing signals; activation is strong with agonists such as polypeptide growth factors and tumor-promoting phorbol esters, but weak (in most cell backgrounds) by stress stimuli.
Identifier: GO:0004707
Synonyms: ERK1; mitogen activated kinase activity
Parent terms: is a protein serine/threonine kinase activity
